intracellular iron ion homeostasis
Arabidopsis thaliana, Gene Ontology annotations

A homeostatic process involved in the maintenance of a steady state level of iron ions within a cell.

Identifier: GO:0006879
Synonyms: cellular iron ion homeostasis
Parent terms: is a intracellular monoatomic cation homeostasis; is a inorganic ion homeostasis
Child terms with annotated genes: cellular response to iron ion starvation (8); iron import into cell (10)
Aspect: biological process
Evidence codes: IBA biological aspect of ancestor; IDA direct assay; IEA electronic annotation; IGI genetic interaction; IMP mutant phenotype; ISS sequence or structural similarity; TAS traceable author statement

Genes annotated directly (16):
- ABCB23 (ABC transporter of the mitochondrion 1): involved in, IGI with ABCB25 PMID:11158531; IGI with UniProtKB:P40416 PMID:17517886; IBA
- ABCB24 (ABC transporter of the mitochondrion 2): involved in, ISS; IBA
- ABCB25 (ABC transporter of the mitochondrion 3): involved in, IMP PMID:11158531; IGI with UniProtKB:P40416 PMID:17517886; IBA
- ABCI8 (ATP binding cassette protein 1): acts upstream of or within, IDA PMID:15611066; TAS PMID:15611066
- AT1G18910 (zinc ion binding protein): acts upstream of or within, IGI with AT1G74770 PMID:31413196
- AT1G21140 (Vacuolar iron transporter (VIT) family protein): involved in, IDA PMID:25360591; IBA
- AT1G74770 (zinc ion binding protein): acts upstream of or within, IGI with AT1G18910 PMID:31413196
- AT1G76800 (Vacuolar iron transporter (VIT) family protein): involved in, IDA PMID:25360591; IBA
- AT3G25190 (Vacuolar iron transporter (VIT) family protein): involved in, IDA PMID:25360591; IBA
- AT5G09830 (BolA-like family protein): involved in, IEA; IBA
- bHLH11 (basic helix-loop-helix (bHLH) DNA-binding superfamily protein): involved in, IEA; IBA
- bHLH121 (basic helix-loop-helix (bHLH) DNA-binding superfamily protein): acts upstream of or within, IMP PMID:31776233 | involved in, IEA; IBA
- FRD3 (MATE efflux family protein): acts upstream of or within, IMP PMID:12172022 | involved in, IMP PMID:21742986
- IREG3 (iron-regulated protein 3): acts upstream of or within, IMP PMID:19675150
- IRT1 (iron-regulated transporter 1): acts upstream of or within, IMP PMID:12207649
- VIT1 (vacuolar iron transporter 1): involved in, IMP PMID:17082420; IBA

Genes annotated directly: involved in, IBA (15):
- AT3G43630 (Vacuolar iron transporter (VIT) family protein)
- AT3G43660 (Vacuolar iron transporter (VIT) family protein)
- AT4G27850 (Glycine-rich protein family)
- EIN2 (NRAMP metal ion transporter family protein)
- GRXS17 (thioredoxin family protein)
- ISU1 (SufE/NifU family protein)
- ISU2 (ISCU-like 2)
- ISU3 (ISCU-like 3)
- NEET (2 iron, 2 sulfur cluster binding protein)
- NRAMP1 (natural resistance-associated macrophage protein 1)
- NRAMP2 (NRAMP metal ion transporter 2)
- NRAMP3 (natural resistance-associated macrophage protein 3)
- NRAMP4 (natural resistance associated macrophage protein 4)
- NRAMP5 (NRAMP metal ion transporter family protein)
- NRAMP6 (NRAMP metal ion transporter 6)

Genes annotated directly: involved in, IEA (10):
- bHLH104 (basic helix-loop-helix (bHLH) DNA-binding superfamily protein)
- FH (frataxin-like protein)
- FER4 (ferritin 4)
- BTS (zinc finger protein-like protein)
- FER3 (ferritin 3)
- FER2 (ferritin 2)
- FER1 (ferretin 1)
- bHLH115 (basic helix-loop-helix (bHLH) DNA-binding superfamily protein)
- ILR3 (basic helix-loop-helix (bHLH) DNA-binding superfamily protein)
- bHLH34 (basic helix-loop-helix (bHLH) DNA-binding superfamily protein)

Further genes annotated to more specific terms (14):
BHLH100 BHLH101 bHLH38 bHLH39 FRO1 FRO2 FRO3 FRO4 FRO5 FRO6 FRO7 FRO8 IREG2 PYE
